PLEKHA1 (Homo sapiens): relations recorded in MSigDB transcription factor motif sets

PLEKHA1 has its expression controlled by ATF1; ATF3; ETS2; GATA1; NR1H4; NRF1; PAX4; RXRB; SF1; SOX9; STAT5A; STAT6.